NEK11 (NIMA related kinase 11)
Homo sapiens, KEA3, STRING library

Content: functional partners from STRING

Associated proteins (258):
RFX7, HUS1, MAPK13, CHEK1, PCBP4, POLD3, RNF7, MAPK12, IFT172, CMTM8, GSG1, PKDREJ, CUL4B, PIP5K1B, CNKSR2, ABTB1, NEK5, ADHFE1, H2AC20, PPM1D, RAD17, ST7L, RSPH14, VDAC1, BTN2A2,
EEA1, PLCL2, PPIL6, PDE7A, PLSCR5, SERBP1, DOCK5, RCBTB2, ZNF16, ARMC3, UBR2, WNK3, SLC25A6, MAP2K2, ARMC2, CROCC, NEK1, DUOXA1, CGGBP1, MAPK15, RPGRIP1L, TMEM67, H2AC18, FCMR, SPECC1,
DDX6, RCC2, NEK10, MGAM, MAP2K5, COL19A1, SHISA2, ROPN1, PDZRN3, RAF1, MARCHF9, PLSCR2, SERGEF, DHRS9, SKAP1, MYO7A, ANKLE2, TTC21B, MAPK4, CCHCR1, MAPK1, LRRC45, ANKS1B, TOPAZ1, FANCF,
TMEM45A, TUBB8, ALS2, MNAT1, IQSEC1, RAP1GDS1, KBTBD8, NEDD1, NEK3, CDC7, NEK6, ATP1A2, ODAD2, AK2, BIRC6, CC2D1A, OR4A16, PDCD6IP, PDE11A, SAMD3, TNK2, USP19, ERCC3, WRAP73, RCC1,
PLK1, AK8, OR4D10, PIK3IP1, MARCKSL1, GPR149, SHPRH, TTC21A, NEK7, MARCHF4, MARK2, NKIRAS1, TRAF1, ZIC4, IGBP1, ANO2, E2F1, DOCK8, MAPK7, MAPK11, ZNF559, TNK1, NPM1, RASSF2, POLL,
KIF19, TMPRSS9, RAD9A, STKLD1, SRP9, TLE6, HAUS5, MEP1B, IBTK, OR4A5, ASB3, TRIM62, NEK2, GDF3, PPM1M, CTDSPL, ZNF777, SEZ6L, CCKBR, PRSS42P, HERC2, OR56B4, RPL7L1, STRADB, HLTF,
KIF11, PLSCR4, RCBTB1, EXO1, NSMCE4A, CHCHD6, ATP8B3, ACER2, ZZEF1, ACTR3, CDC25A, TRAF6, LRRC3B, CPNE4, MAP3K9, RECQL4, KPNA1, GTF2H4, SAFB2, PLK3, CEP250, TOPBP1, RFC5, CHFR, H2BC21,
MDC1, ERCC6L, RCCD1, HERC1, TUBGCP6, SIK2, KCNRG, NUDT16, ZNF860, RRP9, RPGR, TMTC4, A4GNT, NEK8, DCHS2, AKT1S1, CDC25C, NBEAL2, ROMO1, ASTE1, MARK1, TICRR, UBA2, PAN2, OR2D3,
HECTD4, CIMAP3, MIB1, FOLR2, IFFO1, ATM, RPL15, RAB6B, RASGRP3, SYDE2, MAPK6, FGD5, PMFBP1, OR8K1, GTF2H3, CTNNB1, BTRC, FASTKD5, A1BG-AS1, ACSS2, CLASP2, APC, MUTYH, BRCA1, ATRIP,
FBXO4, MAPK3, GNL1, FANCM, RMI2, SRPRB, POLA1, MAST3, PATZ1, TP53, MYO7B, SIK1, DZIP1L, PDGFRL, MAP2K1, BLM, NEK9, H2AX, RCC1L, CDC25B, SOX14, RARS1, MAPK14, FKBP5, LRRC58,
RAD51AP1, MCUB, NEK4, NRIP3, DIPK2A, PPP2R3A, ASF1A, CLSPN
